# Neurocysticercosis

Organism: Homo sapiens
Source: Enrichr library DisGeNET
Set type: genes associated with a disease
Resource: https://www.disgenet.org

Genes (22):
- LY75 (lymphocyte antigen 75)
- CTSB (cathepsin B)
- ALK (ALK receptor tyrosine kinase)
- SLCO6A1 (solute carrier organic anion transporter family member 6A1)
- TAC1 (tachykinin precursor 1)
- FOXP3 (forkhead box P3)
- MT-CO1 (mitochondrially encoded cytochrome c oxidase I)
- HPRT1 (hypoxanthine phosphoribosyltransferase 1)
- GFAP (glial fibrillary acidic protein)
- ISG20 (interferon stimulated exonuclease gene 20)
- GSTK1 (glutathione S-transferase kappa 1)
- CSF2 (colony stimulating factor 2)
- LY75-CD302 (LY75-CD302 readthrough)
- IL10 (interleukin 10)
- HPGDS (hematopoietic prostaglandin D synthase)
- ICAM1 (intercellular adhesion molecule 1)
- IL2RA (interleukin 2 receptor subunit alpha)
- EPC1 (enhancer of polycomb 1)
- FAS (Fas cell surface death receptor)
- TLR4 (toll like receptor 4)
- CD38 (CD38 molecule)
- LAMC2 (laminin subunit gamma 2)
